# primary cutaneous amyloidosis

Organism: Mus musculus
Source: Alliance of Genome Resources disease annotations
Evidence codes: IEA electronic annotation

An amyloidosis characterized by pruritus, skin scratching and by deposits of amyloid in the dermis.

Associated genes (1):
- Apoe (apolipoprotein E): marker via orthology, IEA based on APOE (Hsa)

Further genes annotated to more specific terms (4):
Gpnmb, Gsn, Il31ra, Osmr

Identifier: DOID:0050639
Synonyms: Amyloidosis IX; familial cutaneous lichen amyloidosis; familial lichen amyloidosis; familial primary localized cutaneous amyloidosis; PCA; primary localized cutaneous amyloidosis
Parent terms: is a Familial Amyloidosis; is a Genetic Skin Diseases
Child terms with annotated genes: Finnish type amyloidosis (1); primary localized cutaneous amyloidosis 1 (1); primary localized cutaneous amyloidosis 2 (1); primary localized cutaneous amyloidosis 3 (1)
